Hypersplenism
Homo sapiens, Harmonizome dataset DisGeNET Gene-Disease Associations

Link: https://www.disgenet.org/browser/0/1/0/C0020532
Set type: disease
Association: gene-disease associations curated from genetic association studies
Measurement: genetic association by data aggregation from genome-wide association and other genetic association studies

Genes (21):
FAS, IL1A, SYT1, F2, SCARB2, GBA1, FASLG, GPT, CXCL10, WNK1, CASP10, RASGRP1, RELA, GORASP1, PRKCD, ITCH, HBB, IL17A, PIK3R1, THPO, SMPD1
